Gene set: positive regulation of granulocyte chemotaxis
Species: Homo sapiens
Database: Harmonizome dataset GO Biological Process Annotations
Description: Any process that increases the rate, frequency or extent of granulocyte chemotaxis. Granulocyte chemotaxis is the movement of a granulocyte in response to an external stimulus. (Gene Ontology, GO_0071624)
Link: http://amigo.geneontology.org/amigo/term/GO:0071624
Set type: biological process
Association: gene-biological process associations from curated gene annotations
Measurement: association by literature curation

Genes (22):
- C1QBP (complement C1q binding protein)
- CAMK1D (calcium/calmodulin dependent protein kinase ID)
- LBP (lipopolysaccharide binding protein)
- S100A14 (S100 calcium binding protein A14)
- IL23A (interleukin 23 subunit alpha)
- CCL19 (C-C motif chemokine ligand 19)
- CCR7 (C-C motif chemokine receptor 7)
- IL4 (interleukin 4)
- TIRAP (TIR domain containing adaptor protein)
- S100A7 (S100 calcium binding protein A7)
- XCL1 (X-C motif chemokine ligand 1)
- THBS4 (thrombospondin 4)
- CXCL8 (C-X-C motif chemokine ligand 8)
- CCL21 (C-C motif chemokine ligand 21)
- CXCR2 (C-X-C motif chemokine receptor 2)
- RAC1 (Rac family small GTPase 1)
- C3AR1 (complement C3a receptor 1)
- EDN1 (endothelin 1)
- EDNRA (endothelin receptor type A)
- NCKAP1L (NCK associated protein 1 like)
- RAC2 (Rac family small GTPase 2)
- CD74 (CD74 molecule)
